GO term: fatty-acyl-CoA binding
Species: Caenorhabditis elegans
Database: Gene Ontology annotations
Description: Binding to a fatty-acyl-CoA, any derivative of coenzyme A in which the sulfhydryl group is in thiolester linkage with a fatty acyl group.
Identifier: GO:0000062
Synonyms: fatty-acyl-coenzyme A binding
Parent terms: is a acyl-CoA binding; is a fatty acid derivative binding
Aspect: molecular function
Evidence codes: IBA biological aspect of ancestor; IDA direct assay; IEA electronic annotation

Genes annotated directly (6):
- ech-4 (Delta(3),Delta(2)-enoyl-CoA isomerase): enables, IEA
- F54D5.7 (putative glutaryl-CoA dehydrogenase, mitochondrial): enables, IBA
- Y41E3.7 (ACB domain-containing protein;GOLD domain-containing protein;Golgi resident protein GCP60): enables, IEA
- acbp-8 (ACB domain-containing protein): enables, IEA
- maa-1 (ACB domain-containing protein): enables, IDA PMID:16870706; IEA; IBA
- acdh-12 (Very long-chain specific acyl-CoA dehydrogenase, mitochondrial): enables, IBA

Genes annotated directly: enables, IEA; IBA (6):
acbp-5 acbp-4 acbp-3 acbp-6 acbp-1 acbp-7
